Organism: Homo sapiens
Source: ChEA3 tissue library, urinary
Content: genes co-expressed with the factor in samples of this tissue

Co-expressed genes (300):
ZFP30, ZNF546, ZNF224, ZNF283, ZNF780B, ZNF573, ZNF567, ALG10B, ZNF790, ZNF234, ZNF225, STXBP4, RRN3P1, MMS22L, CCDC144BP, ZNF221, DGKE, ZNF605, ZNF780A, PUS7L, MCM9, TIMM23B, EDRF1, ZNF417, CACNB4,
ZNF543, ZNF519, ZNF260, ZNF227, ZNF461, DPY19L3, CSPG4P12, ZBTB35, ZNF594, ZNF544, SMIM8, GTF2H2, BMS1P1, RIF1, TMEM161B, ZNF345, ZNF549, UBE3D, ZNF8, ZNF765, HACE1, ZNF568, REV3L, ZNF207, NAA25,
ZNF714, USP32P2, ZNF226, ZNF570, POLR1HASP, ZNF37BP, NHLRC2, ZFP14, USP49, ZNF451, DET1, ZNF530, GPATCH2L, ZNF268, CEP152, ZNF829, ZNF736, ZSCAN12, ZNF585A, MCPH1, CEP57L1, SLC9A7, ZNF566, PGGT1B, LONRF2,
RBM22P4, MTX3, CROCCP3, ZNF571, KNTC1, MEIOC, ZNF621, TAOK1, HELLS, DNM1P51, SUGT1, LINC00680, SLX4, ZNF470, CA5B, ZNF37A, WHAMMP3, ZBTB37, PIAS2, NUP155, YTHDC2, MPHOSPH9, ALG10, FZD3, PKD2L2,
SCAI, CCDC150, AKAP5, RP11-1023L17.1, GEN1, PHIP, CPLANE1, CTC-471F3.5, ANGEL2, ZNF569, C2orf92, ZFP82, ZYG11A, FAM204A, TASOR2, TTC5, THADA, TUBE1, ZNF711, CASP8AP2, ZNF607, ZNF678, SLC35A3, ZNF772, GTF2IP12,
LRRC37A2, ADGRV1, RP11-849H4.2, ZNF548, ARHGAP11B, ZNF45, BRIP1, USP45, ZC3H12B, DHX57, LINS1, ARL17A, TAS2R15P, ZNF286B, LRRTM4, PIGL, ZNF100, NR2C1, BMS1P2, RP11-646I6.3, AFG2A, GLB1L3, KRT18P31, ZNF284, MCOLN3,
ZNF121, FAM106A, MAPKAPK5, AC005307.3, CEP295, RICTOR, RP11-288K12.1, DDX55, RP11-33B1.1, FBXO22, SUZ12P1, BX004987.1, TBC1D32, DOP1A, DIS3L, DLEU1, GK5, HELB, CTD-2026D20.3, MKRN3, ANKRD18A, RLIM, ADAMTS20, METTL15, ORC2,
RP11-252A24.2, PTCD2, GPR63, RP11-504P24.3, ZNF507, RP11-226E21.4, RPAIN, SRSF10, ZNF273, FAM184A, RFX6, KLHL15, ZNF420, PROX2, CEP43, ZNF891, RP3-449O17.1, LRRC37BP1, MDN1, GPR151, ZNF776, VDAC1P8, ZNF155, RP11-726G1.1, CHRFAM7A,
MGA, RBM15, MTERF1, ESR2, TRIM52, ARL17B, ZNF200, DDX52, HAUS5, GTF2H2C, SHPRH, TPTEP1, ZNF850, PEX1, S100PBP, UBE2Q2P1, ZC3H10, SEPTIN7P2, CTD-2554C21.2, RP11-807E13.2, TUT4, ZNF460, OTUD3, SMG1P7, RANBP17,
RNF217, G2E3, ICE2, FANCM, BRCA2, XRCC2, USP37, ZNF230, LHX4, LRRC49, HYCC2, LINC02210, FAM149B1, PIK3C3, TPTE2P2, ZNF181, SREK1, TAS2R43, FANCD2, MTO1, MTBP, RGPD6, PTCD3, ZNF583, POLK,
FBXL21P, LCORL, ZNF264, ZRANB3, CEP83, ZGRF1, ZNF761, SNX18P3, ZNF154, MRE11, SYCP2L, RSKR, ZNF708, ZCCHC8, PTBP2, EML6, ATAD5, HERC2P9, GAPDHS, GUSBP2, NBPF9, PRR4, DISC1, ZNF550, TAS2R64P,
ZNF555, ADAT2, ZNF19, METTL8, DUSP19, MRPS31P5, LRRC37B, SENP6, TAS2R50, OVOS2P, PHLPP2, DTWD1, MYSM1, TRMT11, PDE12, TAS2R30, JRK, GTF2IP7, NPM1P26, ZNF527, ZNF793, PRP4K, SMG1P2, CEP350, ERCC4

Transcription factor: ZNF529 (zinc finger protein 529)
